Organism: Xenopus tropicalis
Source: Gene Ontology annotations
Aspect: biological process
Evidence codes: IEA electronic annotation; ISS sequence or structural similarity

Genes annotated directly (2):
- dbr1 (debranching RNA lariats 1): acts upstream of or within, ISS
- snrnp40 (small nuclear ribonucleoprotein, U5 40kDa subunit): acts upstream of or within, IEA

Further genes annotated to more specific terms (168):
gemin7, mfap1, sf3b3, snrnp25, prpf38a, txnl4b, wdr83, prpf39.2, luc7l, rbm8a, sf3a2, cdc5l, hnrnpul2, celf3, gemin2, yju2, syf2, wbp4, znf608, casc3, puf60, isy1, tfip11, xab2, ddx5,
dhx8, cirbp, sf3a3, eif4a3, sf3a1, ppie, XB5772073, txnl4a, rbmx, sf3b6, prpf8, gcfc2, rbm5, snrnp200, rbm17, dnajc17, coil, sf1, tra2b, bud31, sfswap, snrnp70, yju2b, gemin6, u2af2,
hnrnpa1, ddx39b, rnf113a, strap, usp39, prpf4, rnpc3, smu1, lsm4, prpf6, hnrnpa2b1, celf5, htatsf1, prpf19, ddx23, LOC100498473, sf3b1, khdc4, sde2, cwc22, snrpb, dhx38, ddx46, prpf38b, paxbp1,
luc7l2, hnrnpa3, gemin8, prpf3, snu13, tra2a, prpf40b, prpf39, snrpc, mettl14, cfap410, slu7, luc7l3, zrsr2, phf5a, prpf31, nova2, snrpe, zmat2, lsm8, pqbp1, prpf40a, srpk3, ythdc1, snw1,
zcrb1, lsm2, snrpd3, sf3b5, aar2, cwc25, dhx16, rbm22, ddx41, scaf11, u2af1, ddx17, cwc15, snrpd2, snrpd1, cdc40, ddx39a, srpk2, prmt7, hnrnpu, snrpa1, bcas2, snrpg, srpk1, snrpa,
hnrnpul1, snrpb2, cwf19l2, prp4k, sf3b2, cwf19l1, hnrnpa0, sart1, bud13, eftud2, lsm6, aqr, celf4, lsm5, LOC101733192, nova1, prpf18, snrnp35, c8h9orf78, gpkow, plrg1, ilf3, ik, ubl5, rbmx2,
sf3b4, gemin5, ddx20, gemin4, dhx40, ncbp2, lsm7, celf2, celf1, crnkl1, snrpf, clns1a, ppil1, cactin, rsrc1, sfpq, lsm3, LOC100144966

GO term: RNA splicing, via transesterification reactions
Splicing of RNA via a series of two transesterification reactions.
Identifier: GO:0000375
Parent terms: is a RNA splicing
Child terms with annotated genes: RNA splicing, via transesterification reactions with bulged adenosine as nucleophile (169)
